Organism: Sus scrofa
Source: Gene Ontology annotations
Aspect: molecular function
Further genes annotated only to more specific terms: 614
Evidence codes: IBA biological aspect of ancestor; IEA electronic annotation; ISS sequence or structural similarity

Genes annotated directly (5):
- LYRM4 (LYR motif containing 4): enables, IBA; IEA
- SEC13 (SEC13 homolog, nuclear pore and COPII coat complex component): enables, IEA; IBA
- ARC (activity regulated cytoskeleton associated protein): enables, IBA; IEA
- POPDC1 (popeye domain cAMP effector 1): enables, ISS; IBA; IEA
- ATP5F1D (ATP synthase F1 subunit delta): enables, ISS

Genes annotated directly: enables, IEA (151):
A0A286ZJ37, A0A287B9M0, A0A287BH52, A0A5G2QLA5, A0A5G2QTZ8, A0A5G2QVP8, A0A5G2QWB6, A0A5G2QWZ7, A0A5G2RAP4, A0A5G2RDL4, A0A8W4FD93, A0A8W4FG12, A0A8W4FGV4, A0A8W4FKP1, ARCN1, BFSP1, BFSP2, CDC50A, CDK5RAP1, CEP192, CLDN1, CLDN10, CLDN11, CLDN14, CLDN15,
CLDN16, CLDN17, CLDN18, CLDN19, CLDN2, CLDN20, CLDN22, CLDN23, CLDN25, CLDN4, CLDN5, CLDN6, CLDN7, CLDN8, CLDN9, CLTA, CLTB, CLTC, COPA, COPB1, COPB2, COPE, COPG1, COPG2, CROCC,
CRYAA, CRYAB, CTNNA1, EPB41, EPB41L1, EPB41L2, EPB41L3, F1SNX3, FGG, GFAP, HMOX1, I3LDL2, IBSP, IFFO1, IFFO2, INA, KRT1, KRT10, KRT12, KRT15, KRT17, KRT18, KRT19, KRT2, KRT20,
KRT222, KRT23, KRT24, KRT25, KRT26, KRT27, KRT28, KRT3, KRT31, KRT32, KRT34, KRT35, KRT36, KRT39, KRT4, KRT40, KRT5, KRT71, KRT72, KRT73, KRT74, KRT75, KRT77, KRT78, KRT79,
KRT8, KRT80, KRT82, KRT84, KRTAP11-1, KRTAP24-1, KRTAP27-1, KRTAP29-1, KRTAP3-1, LAD1, LMNA, LMNB1, LMNB2, LOC100155249, LOC100515166, LOC100516036, LOC100523123, LOC100523670, LOC100524022, LOC100525573, LOC100621351, LOC100621639, LOC100621844, LOC100623387, LOC100626722,
LOC100737030, LOC100737483, LOC102164968, LOC106507258, LOC110255272, LOC110255312, LOC110256008, LOC110256009, LOC110260322, LOC110260665, NDUFAB1, NEFH, NEFL, NEFM, NES, OC90, OLFM4, OTOG, PRPH, SNTB1, SNTB2, SNTG1, STX2, SYNC, TGM3,
VCL

Genes annotated directly: enables, IBA (17):
ACTL7A, ACTL7B, DSP, DST, EPPK1, EVPL, GPS1, MACF1, POPDC2, POPDC3, PPL, PSMD11, PSMD13, PSMD6, SEC31A, UPK2, VPS25

GO term: structural molecule activity
The action of a molecule that contributes to the structural integrity of a complex.
Identifier: GO:0005198
Parent terms: is a molecular_function
Child terms with annotated genes: structural constituent of ribosome (311); structural constituent of cytoskeleton (55); extracellular matrix structural constituent (89); structural constituent of eye lens (21); structural constituent of bone (1); structural constituent of muscle (17); structural constituent of nuclear pore (27); structural constituent of myelin sheath (9); structural constituent of skin epidermis (55); structural constituent of chromatin (58); structural molecule activity conferring elasticity (5); structural constituent of synapse (18); structural constituent of cytoplasmic lattice (2); protein complex scaffold activity (20); structural constituent of proteasome (9); structural constituent of nuclear lamina (2)
